Organism: Homo sapiens
Source: Enrichr library Rummagene signatures
Set type: gene sets mined from supplementary tables of open-access papers
Resource: https://rummagene.com/

Labelled up (1634):
NKX3-2, SHANK1, SHPK, PRRG3, FDFT1, ADAM19, ADAP1, P4HTM, NOS3, ALDH3A1, SOST, CD14, NDUFB2, PAQR7, PCK1, MAPK4, CDC42EP5, CEL, AGT, OLFML3, NLGN2, NECAB3, COL1A2, VANGL2, SACK1F,
ARSA, SYBU, STOX2, AFDN, DEF8, BPI, DES, NADK2, MT2A, FAM78B, FAM89A, PPP1R3G, CDYL2, CAPN11, CPSF4, ACSF2, DPT, SMPD2, ZNHIT2, BOC, KCNE1, CDC42BPG, SDF4, TMEM141, TLR5,
PRKCZ, GALNT16, COL6A2, C1QTNF1, CADM1, MESP1, IFI27L1, TRIM72, TSLIG3C, MEGF8, TMEM160, SYT13, DYNC2I2, RNF181, CAMK2N2, FSCN2, TUBA8, CDH11, TTC38, DUOXA1, CCPG1, MRC2, CALR3, CABLES1, B3GALT4,
ADAMTSL5, ATP4A, DBNDD1, S1PR5, EFNA4, NOS1AP, PACSIN3, NME4, RPL39, FBXW12, ADGRB2, NREP, ACVR2B, SLC35G5, ACOX3, BORCS6, CHST13, SLC27A4, MPG, PANK3, PRELP, PPFIA2, KCND1, GPC2, LURAP1,
ALDH2, SCARA5, SCN3B, XRRA1, ST8SIA4, OLFML1, KLF10, SNAPIN, STIM1, TDRD1, CPT1C, RDH12, H3-5, RCAN2, SYP, WFS1, CIDEC, APC2, ARL4A, MROH7, PEX5, ST6GALNAC6, ANGPTL6, PALM, PGLYRP2,
FN3KRP, RNASE4, F11R, FNDC4, RLN2, ENDOG, ANO3, DNAH7, HHAT, PAX8, MAGIX, DCC, PDE4DIP, DAPK2, IRF2BP1, ALDH1L1, IGFBP7, PCLO, S100A9, CFAP74, LRRK1, TAC3, DRC12, RGS2, KLHDC8B,
NFASC, ATP1A4, TMTC4, GSTA2, ADCY3, WFDC1, JCHAIN, PCBD2, TBKBP1, DISP2, SUGCT, DPM3, ADSS1, PRR15, AMT, SCN2B, NXPH2, CCDC57, ATP5MK, COL8A2, EPB41L5, SCN7A, IL4R, TCEAL1, B9D2,
FCSK, APLN, FAIM2, DUOX2, NPAS1, FHL3, ROM1, UBL3, CGB2, BNIP3, KLHDC9, SLC60A2, PNOC, CTSL, FAP, SRXN1, ROMO1, UNC79, SLC17A7, ARHGEF16, GCLC, TMEM9, ACSBG1, PCSK9, ZFAND4,
RBCK1, TRAPPC2L, LRRC17, KCNH2, PLCB4, ANKRD9, KASH5, KIF14, VEGFA, PPP1R1B, NXN, LDHD, SLC35G3, VWA5A, MICOS10, KIAA1755, SHANK2, DCAKD, BCL2L11, CPNE8, ADAMTS15, VAMP1, GCNT1, COL5A1, SOBP,
TMEM107, CGB7, PMVK, PRDM8, SNX32, SCN4B, PHKA2, COL9A1, SLC25A47, CERS4, LAD1, EXD2, PIM2, MCTP1, HOOK2, TDRD12, GRIN3B, WHRN, CHST12, SAMD14, GSTA3, ADHFE1, SULF1, ZNF423, NDUFA2,
SLITRK1, UNC5CL, NDUFC2, GPR85, DNAAF3, PORCN, TSPAN17, SFXN2, UPK3A, NRSN1, NXPH4, SYT5, FDXR, EBP, KCNE4, RNF135, FIZ1, ASPHD1, TNFSF12-TNFSF13, PAQR8, SEC14L2, RYR3, DAPP1, TYRO3, PLCL1,
CCN5, DAW1, ADAMTS13, SLC45A1, BHLHE41, DHRS4L2, SPATA20, TMEM255A, ARMCX5-GPRASP2, CARD14, FRZB, VAMP5, LRP11, GGTLC1, TOR1AIP2, CFAP69, EFCAB6, MFRP, JAKMIP1, SKIDA1, STX1B, CLSTN3, DNAH8, SH3BGR, FOXL2,
ZNF398, CLEC1A, MGP, PGAP2, FSD1, NDUFC2-KCTD14, THPO, MAP1LC3A, WASF3, SLIRP, CDH23, C1QTNF5, JPH4, CLIC6, ACOT4, TBC1D4, PPP1R14A, PLEKHG6, WNK4, WDFY1, METTL27, ADIG, DHRS3, ITM2C, METTL25,
SAT2, SLC30A8, RHCG, FDPS, CLIC5, ADGRA2, PGAM2, CMC4, COLQ, BCKDHA, AKR1C2, GAMT, GMFB, BTBD19, LTBP3, KCNB1, ANTKMT, DYNLL2, TMTC1, ZHX3, NAGLU, MACROD1, CACNA1G, NPHP4, TMEM134,
SPSB2, LTBP4, MROH1, CALN1, HMG20B, MYLK, MPP3, BAIAP2, SNX33, ENO2, HTRA1, PTPN12, HAGHL, ITGB3, ACBD3, YPEL1, QTGAL, PODNL1, GCA, TSHZ3, USP41P, ADM2, BCAM, DUSP19, LRRC75A,
CDH20, SFT2D2, FFAR3, PKP2, SLC35G6, ACHE, OAZ2, LMNTD2, PPP1R3D, PLPP2, KIAA0930, GAS7, CUEDC1, C8G, ARHGEF26, NUGGC, SH3BP5, ADGRD1, GCKR, SLC5A2, SH3RF2, ABCG1, CIB2, ZPLD1, DPP4,
TERT, ANKRD44, HPX, P3H2, SLC34A2, LSM1, ACSS3, ADAMTS7, ABHD4, CNTN3, COX6C, SMPD1, PCED1A, TLN2, EFR3B, GAN, GRIN2D, HBD, CAPSL, SLC12A5, ZBTB7B, UNC13C, GCHFR, CDCA5, IFT140,
RFLNA, SLC1A5, KIF5C, SDC1, ORMDL3, MTHFR, SLC9A6, VNN1, COX7A1, SYNGR3, PLA2G6, TRARG1, NAXD, EMC10, ISOC2, SELENOM, MYBPC3, CACFD1, PELI3, GADD45G, FKBP2, GRK4, ADAMTS2, AKR1C4, TMEM63C,
ACBD7, L1CAM, GDF11, NDUFA3, DPP6, ABCA4, ELOB, MYPOP, GTSE1, EPOR, FAU, GNG8, MGARP, RABAC1, YPEL5, CDK6, IFIT2, BMPR1B, ADCY5, GPLD1, CRADD, GALNS, SGSM1, TMEM184A, LRP1,
TSPO2, DCT, MAN2A2, TMEM278, TMEM132A, DGAT1, SHROOM1, ZMAT5, FN3K, UNC45B, NEURL2, PTN, SORCS1, FGGY, RPL30, LYVE1, PLCL2, HYI, LOXL3, HPR, ACKR2, RND1, STK33, TEKT1, PSAP,
MFAP2, PPFIA3, CASKIN1, C1RL, CGB5, AVEN, PIP5K1C, TUBB4A, CRPPA, GASK1A, ABAT, ADAM15, ADCYAP1R1, POMC, SLFNL1, MPST, POMGNT2, CA8, PNPLA3, LRPAP1, AIFM2, IGFBP5, NDUFA1, PPIL6, MRPL33,
CTHRC1, RIMKLA, PLEKHH3, NPEPL1, IGF2BP2, B3GNT3, RUNDC3A, SVBP, SYT11, GGH, NOTCH4, CFAP44, TNNT1, BRSK1, KLF15, ADARB2, RPL38, TMEM59L, ADGRG5, GGT1, BCL2L10, FBXW4, CFD, SPATA2L, KCNG2,
EMC7, CDC42EP4, PCDH15, RENBP, ECHDC3, PHF21B, RPS19, SLC35F5, GALNT12, DUSP28, TWIST2, TMEM101, SPRED3, KIAA0513, FRMPD1, BEX3, REEP6, NRXN3, CEP170B, DCN, STEAP1B, CEND1, CPVL, NMNAT2, LRRC56,
AZGP1, NPY, ROR2, SIGLEC15, DEFB1, DLG5, B3GALNT1, TUSC1, FBXL20, MYCN, S100A16, GRID1, SIAE, SLC5A10, PDE7B, SERTM1, GGT3P, HDC, LOXL4, ARL9, TSPOAP1, BAX, SERF2, SLC27A1, ZNF790,
EGFL6, PRX, IL33, G0S2, CPLANE2, DPYSL4, GABARAPL1, SMIM1, FCGBP, RIPK4, CCDC8, GPC1, TMEM200B, IRS4, SLC19A1, PFKL, NEK6, C1QTNF7, LHB, ZMYND12, IZUMO4, HK1, SUOX, SNX8, INAFM1,
CYP11A1, CGNL1, RDH14, TPST2, TRIM32, PLPP7, APLP1, CEBPB, TCN2, HKDC1, INHBE, FGF9, MST1R, TRIM46, SACK1D, PNPLA6, FAM168A, NUDT14, COQ8A, HSD17B1, CAMK2B, CCR4, TMEM151B, ACTL6B, PCNX2,
SYNGR4, ATP5MF, SGPP2, PTHLH, CCDC136, MMP15, SOX13, CCND3, TMEM117, SLC16A3, TNNI3, BCL11B, ENPP6, GUSB, KCNJ5, SMIM7, FLYWCH1, HCRTR1, LRATD1, SLC60A1, MN1, NMRK1, PHLDB3, ARMCX6, RUNX2,
SLX9, SDR39U1, SCARB1, TMEM221, AKAP6, CRMP1, IFI27, ARL4D, COL3A1, ID1, ACP4, HTRA3, NCCRP1, NEU3, USH1G, CA12, EPYC, PTGFR, C1QTNF3, MAP3K6, SCAP, RGS9, LOXL1, KIF26B, DLL3,
CLEC11A, NOXA1, POU2AF3, VAT1L, PRRT3, GANC, IGSF8, AACS, GSTA5, NRTN, ACSS2, SCP2, RAPGEFL1, KCNE2, UNC5A, FAM78A, FBXL19, GALNT14, SMDT1, CLN8, RPLP2, MICOS10-NBL1, PPM1F, EFEMP2, SLC7A3,
NANOS1, SLC35C1, FUT1, FADS6, LIPG, CDPF1, B4GALT6, RNF152, MAD2L2, TINAGL1, FBN1, GP9, PPP1R3F, CGB1, PHF13, CPLX1, IFT27, KIF12, CTTNBP2, GTSF1, NIPAL2, TCEAL3, EMC9, RELL2, EPHB2,
PRKN, CD99L2, HSPB3, AK4P3, NEIL2, S100A8, GSDME, C1QTNF6, NARF, GGT5, AGTRAP, DNAAF11, MXD4, GLRX5, KIAA1210, ASB4, NMNAT3, PRSS27, SPATA13, MPND, ZNRF1, NEU1, FAM20C, ADAMTS8, STXBP6,
SCUBE1, NID2, CYP51A1, PDZK1IP1, WDR17, MOGAT1, NRGN, CFAP263, KCNJ4, UHMK1, DGAT2, DUOX1, SULT4A1, LCT, CBX4, GALNT15, ANGEL1, ATP7B, RLN1, IRX3, KIF16B, SYNM, ENPP5, CASR, ZCWPW1,
CDC25A, TMEM91, DMBT1, CCL19, KLF13, RTN1, DNAL1, RND2, CNTN1, CASQ1, CLDN11, DHRS1, RIC3, ARHGAP44, MYO5B, CYP39A1, MDH1, LIN7B, WNT9A, PCBD1, AMPH, TMEM61, EBF4, VWA1, CCR10,
PAPPA, CRTAC1, TM7SF2, GPR42, PLEKHB1, RSPO2, ODAD3, CDC123, ACKR4, CPXM1, SLC28A2, LUM, PIK3IP1, CFAP46, BBS10, CCDC30, TIE1, SEZ6L2, GET4, HS6ST1, PCP4L1, CASZ1, ZBED3, TCEAL5, SCML2,
SREBF2, DEGS2, H2BC5, ZMAT1, CCDC175, TGFBR1, WDR6, AIP, ARX, NFATC4, ZDHHC1, TYSND1, TRH, EMILIN1, TST, FADS2, WBP1, SGTB, NKX2-8, DNAH5, FAM131A, SVEP1, IVD, NPTXR, DHRS13,
MYLK4, PPFIA4, KANK3, ADAM12, RHPN1, RAB40A, RNF32, RAB40AL, KCNC3, ODAD1, MESP2, NDUFA7, STEAP1, MYRF, HSPA2, P2RX4, YPEL4, FBXO41, HSD11B2, LAMA4, GPRASP2, DPEP2, RPL31, CTF1, LRRC1,
SLC29A2, TMEM125, CCDC71L, NOXO1, CCDC159, PDK2, PRICKLE2, C2CD4A, PDGFD, HMGCLL1, FAAH, ARHGEF9, FAM89B, EPHA7, ADGRL1, ADORA1, TEN1, TP53I11, PRUNE2, SBK2, PTGER3, SLC35G4, GGN, VCAN, ADD2,
PLBD1, INO80B, CGB8, RAB40B, STAB2, VWF, DHDH, CTSV, CRABP2, PIM3, TMEM74, NPFFR2, CARHSP1, SNTB1, PTX3, RAB4B, FBP1, ATG5, SYT3, KAT2B, TRNP1, ACSF3, PSD, DRP2, TGM2,
FZD2, SESN3, MTCH1, PIK3CD, GABRB2, CHST2, HAPLN3, GALK1, MT1X, BDKRB2, MIB2, BAIAP3, TMEM255B, VPS37D, TTR, ADRA1B, KIFC2, FUOM, CNN1, COL4A6, PRSS16, AMACR, BST1, WDR90, PLEKHG5,
SFMBT2, GABARAPL3, COL11A1, COL6A1, ADAMTSL3, AGA, HOGA1, ALDH3B1, SNX21, SFRP2, TGFBR3L, H3-3A, AK1, DVL2, HBQ1, AQP3, ZNF474, GABBR1, ARHGAP8, UBC, CACNG5, ELAPOR1, MXRA8, MLXIPL, LTB,
PTPRU, FDX1, EFNA1, EFNB3, GGT7, PLEKHD1, SP7, PHLDA3, UMODL1, CCDC85B, GPR153, SPATA3, SLC25A29, POPDC2, GALNT17, PELI1, MRPS23, AMHR2, TPST1, DEAF1, RFLNB, SOX12, PKP3, HAP1, CAVIN3,
TMEM42, LRP2BP, ATP6V0E2, TUB, OAT, EDA, RAMP3, MOK, SLC22A17, CFAP100, EPDR1, GGTLC3, PDE3B, TMEM54, CELSR1, IGSF1, GGACT, KIAA1217, CHRNB4, SLX1A, SHD, PPP1R36, SYTL2, MYH7, GNS,
IGF1, DMKN, PLIN1, FREM1, RNASEH2C, CCDC116, MAN2B1, KLHDC3, RERG, CITED1, YDJC, CCDC24, ATP2B3, ANKRD13D, CRELD1, LEMD2, CRACDL, APOD, MAP4K2, CORIN, TACSTD2, RAB3IP, GSTA1, ACOT6, YIPF6,
DHRS4, TMEM229B, DDIT4, ETV6, FBLN7, DBNDD2, TRIM63, DNM1, ANPEP, PC, LRP3, HSD17B14, PRKAG3, PLA2G3, NEIL3, MCRIP2, CYB561, SLC35D1, AHCYL2, ITGA1, FBXO32, FN1, NUAK1, POLE4, PINK1,
LAMTOR4, PROP1, ATP6AP1, ISLR, CLDN19, KHK, ZNF628, CFAP91, SSPN, HCN3, ZNF185, MID1IP1, PPARA, WFDC3, ALS2CL, TMEM256, OTOG, SIGIRR, CHRD, COPS9, CCNL2, DUSP23, SEMA5A, VASN, PTPRF,
TSTD1, CPTP, CD59, GABBR2, ZNF213, LSS, DHCR24, MYLIP, RASSF7, FMO5, MTHFD2L, PBK, CACNG6, CLDN5, TMEM158, KCNK3, PROB1, RPS16, PARP10, ADGRF5, PTPRS, SV2B, BAHCC1, RDH11, MORC4,
RAB3A, U2AF2, CYP27A1, PGAP3, ANKRD1, SYTL3, USP18, PRDX5, PAQR4, TMSB15A, LGALS12, LIMCH1, JAKMIP2, FAM131B, DUSP15, MMP17, SCARF2, DHRS4L1, ZBTB4, PPP1R3E, SNX31, TRPV4, CFAP99, HSPB6, STAR,
SRPX, CRISPLD1, SLC12A9, SCG3, PEX5L, PRRT1, S100B, EPHB3, ADD3, TARS3, PIP5K1B, SLC39A4, SORBS1, PDK3, TF, OXTR, SLC30A4, GSTZ1, IGLON5, PAGR1, ASL, TMEM38A, SFXN5, CERCAM, CGB3,
CAMSAP3, LRRN3, TENM3, ANKRD31, OGDHL, EXTL1, SPINK2, MMP23B, GGTLC2, THY1, ST6GALNAC5, EPM2A, PKD1L3, KBTBD11, EEPD1, PCOLCE, MYOC, ARSK, NUDT8, FAM234A, IL1RAP, MELTF, FBXO15, PLIN4, QSOX1,
ELANE, COL8A1, CLEC14A, ZFP36L2, SPIDR, SPRY3, ZNF579, LRRC24, C1QTNF12, RPS28, ZNFX1, RGSL1, DIPK1B, SPARC, TDRKH, BDH1, WNT5A, DDT, SNPH, RARB, PDXP, KCTD7, NTF4, TESC, TENT5B,
ABLIM1, SQLE, NUP62CL, ZNF771, VSTM2L, ANKMY1, OGFOD3, DISP3, C1QL4, INHBB, NUAK2, TRAPPC5, KIF21B, CDH7, KSR1, SLC68A1, ECE2, MST1L, VPS26A, CISD2, HSPA1L, CCDC33, FBXL16, AASS, FAM171A2,
SLC27A2, PEX11G, SLCO4C1, NCALD, PCSK1N, GFRA2, PXDN, MATN4, ERMP1, MRPS6, ZNF428, LENG9, DCX, IFI27L2, CRHR1, STARD13, FMOD, RGL3, SLPI, TMEM14A, SAG, ANKRD37, SPACDR, POC1B, GABRP,
SARDH, VKORC1, GAS1, LCN2, AK4, SMAD6, SSTR2, ZNF503, RAI2, GARIN5A, PITPNM3, LMTK3, NTNG2, AAMDC, MRAS, ZNF787, DACT3, FBXO44, EMID1, ARHGEF19, COL14A1, TPRG1L, CTU1, LHCGR, HP,
PGBD5, HSPG2, SFRP1, MST1, FAM178B, PNCK, TMEM52, HES6, IGFBP4, CELSR3, SULF2, ANKS6, BTNL9, CDCP1, PDE3A, TMEM176A, SEMA4C, PHYHIP, ACAT2, CEBPD, ZBTB12, RAB11FIP5, PCYT1B, B3GAT1, TMEM258,
FAM217B, CAPN5, SNAP25, MFAP5, CHST9, LGALS1, RASL11A, VAX2, SLC26A7, JDP2, AKR1C3, ERI3, EMILIN3, KALRN, C1QTNF2, OBSL1, ACTA2, RPS21, APLP2, PRSS22, DNAH2, P3H3, SYT10, MIMS2, GPX3,
CHCHD6, ADAMTS9, VAV2, DUOXA2, BTG1, TRAF7, CSDC2, GGT2P, ABCA9, CHDH, TTBK1, CORO6, ASPNAT, ZNF865, PDPR, AP3M2, RCVRN, NGFR, S100A1, AKR1C1, ATP9A, FOXO3, CARMIL3, CSRP1, PLEKHF1,
FCHSD1, SLC16A8, ATG9B, HDAC11, MTCL3, EVC2, PITX3, FMO1, ST6GAL2, TACR2, WDR54, CHD5, PGM5, BICDL1, KLF11, PLXNA4, SLX1B, PIK3R6, SERPINI1, TMED3, CD38, DLG4, NEURL1B, GXYLT2, KLHL31,
LINC02210-CRHR1, ZNF362, KIF1A, PTK7, LRRC10B, ZNF212, RUSC2, MYO18B, SYT2, ZNF366, SFRP5, KDF1, CA11, CERT1, CLDN4, SUSD1, RGCC, FHAD1, FBXO2, MYOM1, CCDC13, LMTK1, AEBP1, ALDOC, TMEM45A,
TUBB3, COQ3, SLC24A4, SNRNP25, MAPK8IP3, RPP25, SCRN2, PLP1, RHBDL1, CARS2, TECTA, EFNA3, UBTD1, TMEM145, MROH8, NOX4, FSHR, ITGA8, TTC9, SEMA3F, MGMT, SEMA3B, SLC6A4, ADAMTS14, TSPAN7,
TSPAN33, BOLA1, CBR4, MPP2, OCA2, CREB3L1, ABCB9, AGTR1, NDUFC1, C5AR2, MAGI2, TNRC18, TNFSF12, JAG2, STARD10, GAA, CD83, NDFIP1, MLIP, GPR162, CDKN2D, OPHN1, SPHKAP, NTN3, GRIA3,
NECTIN1, SLC1A3, LFNG, GAS6, SLC46A1, SDF2L1, TENT5C, MMP2, LRRC75B, ENHO, KRT19, MOGAT2, HSBP1L1, KCNN1, SPTLC3, VLDLR, APOE, MEPCE, TMEM151A, CA3, THRA, TXNDC16, EPS8L1, ISM1, FAM174B,
DDTL, ADD1, MEGF6, HBB, RAB11FIP1, LIMK2, NT5M, CBX7, EXOSC6, TIAM1, NHSL1, LOX, MAP3K10, ZBTB16, COL16A1, L3MBTL1, BCL9L, ZMYND10, NFYA, PRXL2B, CACNG7, PDZD2, FOXO4, NYNRIN, FLYWCH2,
SDR16C5, ID4, ASIC1, TLE2, TSC22D3, ADGRV1, DDR1, NLGN3, KCNA7, TOMM7, ZC3H12D, GPT, ANG, PIGS, PDE1A, PAK5, ADIPOQ, TRHR, STEAP2, TMEM143, KCTD17, AMIGO1, HERC2, RBM11, SNAI2,
GLT8D2, NR2F6, S100A14, ITGA11, TECPR2, DLX5, PTPN18, SYT12, CHCHD10, CLMP, ISLR2, LRRN4CL, CX3CL1, FBXL8, PEG3, COL5A3, EGFL7, CALCOCO1, SPEF2, MFSD6L, HPCAL4, PODXL2, RNF122, NBL1, KLF9,
INPP5J, FOSL2, SAC3D1, HCST, CD34, AIF1L, PER1, CXCL12, MXD3, PBXIP1, SCRN1, PAPSS2, NOVA2, RMI1, RNF208, TBC1D16, TMEM205, ZNRD2, CCL21, CHGB, CPE, FGL2, SLC26A2, DCAF5, ZBBX,
LIMS2, LRRC32, DUSP1, PDE4B, FAM181B, ECHDC2, LZTS1, EPHB6, GALM

Gene list: PMC5722506-oncotarget-08-96588-s002.xls-Up-regulated genes-Symble
Study: PMC5722506
